D16Ertd472e
Mus musculus, miEAA, miRTarBase mature

microRNAs (7):
mmu-miR-1892, mmu-miR-323-5p, mmu-miR-2136, mmu-miR-377-3p, mmu-miR-342-3p, mmu-miR-129-5p, mmu-miR-34b-3p
